# GSK-690693

Organism: Homo sapiens
Source: DSigDB
Evidence: kinase inhibitor profiling, Kinome Scan panel

Targets (48):
- HIPK1 (homeodomain interacting protein kinase 1): Kd 510.0 nM
- AKT2 (AKT serine/threonine kinase 2): Kd 2.1 nM
- DAPK3 (death associated protein kinase 3): Kd 560.0 nM
- TAOK1 (TAO kinase 1): Kd 620.0 nM
- MARK2 (microtubule affinity regulating kinase 2): Kd 720.0 nM
- AKT1 (AKT serine/threonine kinase 1): Kd 2.2 nM
- GRK7 (G protein-coupled receptor kinase 7): Kd 380.0 nM
- PRKCH (protein kinase C eta): Kd 2.4 nM
- MAP3K3 (mitogen-activated protein kinase kinase kinase 3): Kd 880.0 nM
- MAP3K19 (mitogen-activated protein kinase kinase kinase 19): Kd 33.0 nM
- PRKACB (protein kinase cAMP-activated catalytic subunit beta): Kd 13.0 nM
- RPS6KA5 (ribosomal protein S6 kinase A5): Kd 160.0 nM
- ROCK1 (Rho associated coiled-coil containing protein kinase 1): Kd 280.0 nM
- CAMK4 (calcium/calmodulin dependent protein kinase IV): Kd 370.0 nM
- HIPK3 (homeodomain interacting protein kinase 3): Kd 200.0 nM
- PRKCE (protein kinase C epsilon): Kd 5.3 nM
- MELK (maternal embryonic leucine zipper kinase): Kd 890.0 nM
- PRKG2 (protein kinase cGMP-dependent 2): Kd 3.1 nM
- KIT (KIT proto-oncogene, receptor tyrosine kinase): Kd 130.0 nM; Kd 360.0 nM; Kd 1000.0 nM
- PAK4 (p21 (RAC1) activated kinase 4): Kd 18.0 nM
- PRKCI (protein kinase C iota): Kd 250.0 nM
- PIM2 (Pim-2 proto-oncogene, serine/threonine kinase): Kd 680.0 nM
- DCLK3 (doublecortin like kinase 3): Kd 110.0 nM
- GRK1 (G protein-coupled receptor kinase 1): Kd 610.0 nM
- PIM3 (Pim-3 proto-oncogene, serine/threonine kinase): Kd 750.0 nM
- NUAK1 (NUAK family kinase 1): Kd 420.0 nM
- PRKACA (protein kinase cAMP-activated catalytic subunit alpha): Kd 19.0 nM
- GSK3B (glycogen synthase kinase 3 beta): Kd 100.0 nM
- PRKG1 (protein kinase cGMP-dependent 1): Kd 210.0 nM
- PAK5 (p21 (RAC1) activated kinase 5): Kd 8.9 nM
- PAK6 (p21 (RAC1) activated kinase 6): Kd 21.0 nM
- PRKCQ (protein kinase C theta): Kd 16.0 nM
- PRKD3 (protein kinase D3): Kd 990.0 nM
- PKN1 (protein kinase N1): Kd 34.0 nM
- PRKCD (protein kinase C delta): Kd 54.0 nM
- PAK2 (p21 (RAC1) activated kinase 2): Kd 270.0 nM
- AKT3 (AKT serine/threonine kinase 3): Kd 3.0 nM
- CLK2 (CDC like kinase 2): Kd 730.0 nM
- PRKX (protein kinase cAMP-dependent X-linked catalytic subunit): Kd 7.2 nM
- HIPK2 (homeodomain interacting protein kinase 2): Kd 390.0 nM
- MAP3K2 (mitogen-activated protein kinase kinase kinase 2): Kd 340.0 nM
- RPS6KA4 (ribosomal protein S6 kinase A4): Kd 51.0 nM
- ROCK2 (Rho associated coiled-coil containing protein kinase 2): Kd 200.0 nM
- PIM1 (Pim-1 proto-oncogene, serine/threonine kinase): Kd 940.0 nM
- PAK1 (p21 (RAC1) activated kinase 1): Kd 550.0 nM
- LATS2 (large tumor suppressor kinase 2): Kd 140.0 nM
- NUAK2 (NUAK family kinase 2): Kd 86.0 nM
- CIT (citron rho-interacting serine/threonine kinase): Kd 200.0 nM
